mitochondrial respiratory chain complex III assembly
Arabidopsis thaliana, Gene Ontology annotations

The aggregation, arrangement and bonding together of a set of components to form the cytochrome bc(1) complex (also known as ubiquinol-cytochrome c reductase), in the mitochondrial inner membrane.

Identifier: GO:0034551
Synonyms: mitochondrial cytochrome bc(1) complex assembly
Parent terms: is a respiratory chain complex III assembly; is a mitochondrial respiratory chain complex assembly
Aspect: biological process
Evidence codes: IBA biological aspect of ancestor; IEA electronic annotation

Genes annotated directly (4):
- AT3G62810 (complex 1 family protein / LVR family protein): involved in, IEA; IBA
- AT4G26055 (uncharacterized protein): involved in, IEA; IBA
- AT5G57080 (uncharacterized protein): involved in, IEA; IBA
- EMB1793 (LYR family of Fe/S cluster biogenesis protein): involved in, IEA
